# Monoamine Oxidase-A Deficiency (MAO-A)

Organism: Mus musculus
Source: PathWhiz, Enrichment Map gene sets
Note: members projected from human orthologs

Genes (15):
Comt, Dbh, Mif, Haao, Got1, Aldh3a1, Aoc1, Dct, Tyr, Pnmt, Maoa, Hgd, Ddc, Fah, Gstz1

Identifier: PW000509
